# decreased glucosyltransferase activity

Organism: Schizosaccharomyces pombe
Source: PomBase single-locus phenotype annotations

A molecular function phenotype in which the observed rate of a glucosyltransferase activity is decreased.

Genes whose perturbation gives this phenotype (2):
- cwg2 (geranylgeranyltransferase type 1 beta subunit Cwg2): cwg2-1 (amino_acid_mutation, Not assayed or wild type, Enzyme assay data) PMID:1828464
- bgs4 (cell wall and secondary septum 1,6 branched 1,3-beta-glucan synthase catalytic subunit Bgs4): cwg1-1 (unknown, Not assayed or wild type, Enzyme assay data) PMID:1828464

Identifier: FYPO:0001088
Synonyms: reduced glucosyltransferase activity
Parent terms: is a decreased catalytic activity; is a abnormal glucosyltransferase activity
